# negative regulation of mitochondrial fusion

Organism: Sus scrofa
Source: Gene Ontology annotations
Aspect: biological process
Evidence codes: IBA biological aspect of ancestor; IEA electronic annotation

Any process that decreases the frequency, rate or extent of merging of two or more mitochondria within a cell to form a single compartment.

Genes annotated directly (1):
- VAT1 (vesicle amine transport 1): involved in, IBA; IEA

Genes annotated directly: involved in, IEA (6):
MUL1, BNIP3, OMA1, ADCK1, MTFP1, TFRC

Identifier: GO:0010637
Parent terms: is a regulation of mitochondrial fusion; is a negative regulation of organelle organization; is a negative regulation of developmental process
Regulates: negatively regulates mitochondrial fusion
